Structure: hindgut diverticulum postanal component epithelium
Species: Mus musculus
Database: Alliance of Genome Resources curated wild-type expression
Identifier: EMAPA:17030
Parent terms: is a hindgut diverticulum epithelium; part of hindgut diverticulum postanal component
Aspect: anatomical structure

Genes expressed here (1):
- Serpina5 (serine (or cysteine) peptidase inhibitor, clade A, member 5): (TS19, immunohistochemistry) PMID:20229239
